RNA polymerase complex
Candidozyma auris, Gene Ontology annotations

Any complex that possesses RNA polymerase activity; generally comprises a catalytic subunit and one or more additional subunits.

Identifier: GO:0030880
Synonyms: multisubunit RNA polymerase
Parent terms: is a transferase complex, transferring phosphorus-containing groups; is a intracellular protein-containing complex
Child terms with annotated genes: DNA-directed RNA polymerase complex (12)
Aspect: cellular component
Evidence codes: IEA electronic annotation

Genes annotated directly (3):
- B9J08_003131: part of, IEA
- B9J08_004325: part of, IEA
- CJI97_004141: part of, IEA

Further genes annotated to more specific terms (12):
B9J08_002794 CJI97_001466 B9J08_003756 CJI97_001572 B9J08_001295 CJI97_003999 CJI97_000142 CJI97_001179 CJI97_003487 B9J08_004999 CJI97_005318 CJI97_002434
